# progressive myoclonus epilepsy 6

Organism: Xenopus laevis
Source: Alliance of Genome Resources disease annotations
Evidence codes: IEA electronic annotation

A progressive myoclonus epilepsy characterized by onset of ataxia in the first years of life, followed by action myoclonus and seizures later in childhood, and loss of independent ambulation in the second decade that has material basis in homozygous or compound heterozygous mutation in the GOSR2 gene on chromosome 17q21.32.

Associated genes (2):
- gosr2.L (golgi SNAP receptor complex member 2 L homeolog): implicated via orthology, IEA based on GOSR2 (Hsa)
- gosr2.S (golgi SNAP receptor complex member 2 S homeolog): implicated via orthology, IEA based on GOSR2 (Hsa)

Identifier: DOID:0111449
Synonyms: EPM6; GOSR2-related progressive myoclonus ataxia; North Sea progressive myoclonus epilepsy; PME type 6; progressive myoclonic epilepsy 6; PROGRESSIVE MYOCLONIC EPILEPSY TYPE 6
Parent terms: is a autosomal recessive disease; is a progressive myoclonus epilepsy
